Organism: Mus musculus
Source: Gene Ontology annotations
Aspect: biological process
Evidence codes: IEA electronic annotation; ISO sequence orthology

Genes annotated directly (1):
- Kcnd3 (potassium voltage-gated channel, Shal-related family, member 3): involved in, IEA; ISO

Further genes annotated to more specific terms (10):
Dlg1, Kcne1, Kcne2, Kcne3, Kcne4, Kcne5, Kcnh2, Kcnj8, Kcnq1, Scn2b

GO term: ventricular cardiac muscle cell membrane repolarization
The process in which ions are transported across the plasma membrane of a ventricular cardiac muscle cell such that the membrane potential changes in the repolarizing direction, toward the steady state potential. For example, the repolarization during an action potential is from a positive membrane potential towards a negative resting potential.
Identifier: GO:0099625
Parent terms: is a cardiac muscle cell membrane repolarization
Child terms with annotated genes: membrane repolarization during ventricular cardiac muscle cell action potential (11)
